Leukemia_Yang09_42genes
Homo sapiens, GeneSigDB

Table 3. Selective globin genes and genes related with erythroid differentiation in APS-induced K562 cells. “I” means increase; “D” means decrease; “NC” means no change; “–” means no expression.

Tissue: Leukemia
Study organism: Human
Platform: affy_U133Plus2
Source paper: PMID 19922785, Table31

Genes (40):
- ALAD (aminolevulinate dehydratase)
- ALAS2 (5'-aminolevulinate synthase 2)
- CRKL (CRK like proto-oncogene, adaptor protein)
- DAB2 (DAB adaptor protein 2)
- DYRK3 (dual specificity tyrosine phosphorylation regulated kinase 3)
- EPHB4 (EPH receptor B4)
- EPO (erythropoietin)
- FECH (ferrochelatase)
- GATA2 (GATA binding protein 2)
- GFI1B (growth factor independent 1B transcriptional repressor)
- GTF2I (general transcription factor IIi)
- GYPA (glycophorin A (MNS blood group))
- HBA1 (hemoglobin subunit alpha 1)
- HBA2 (hemoglobin subunit alpha 2)
- HBB (hemoglobin subunit beta)
- HBD (hemoglobin subunit delta)
- HBE1 (hemoglobin subunit epsilon 1)
- HBG1 (hemoglobin subunit gamma 1)
- HBG2 (hemoglobin subunit gamma 2)
- HBZ (hemoglobin subunit zeta)
- HEMGN (hemogen)
- JAK2 (Janus kinase 2)
- KIT (KIT proto-oncogene, receptor tyrosine kinase)
- KITLG (KIT ligand)
- KLF1 (KLF transcription factor 1)
- KLF3 (KLF transcription factor 3)
- LMO2 (LIM domain only 2)
- MYB (MYB proto-oncogene, transcription factor)
- NFE2 (nuclear factor, erythroid 2)
- NME1 (NME/NM23 nucleoside diphosphate kinase 1)
- PCYT1B (phosphate cytidylyltransferase 1B, choline)
- RUNX1 (RUNX family transcription factor 1)
- SAR1B (secretion associated Ras related GTPase 1B)
- SLC2A1 (solute carrier family 2 member 1)
- SMAD5 (SMAD family member 5)
- SP1 (Sp1 transcription factor)
- SPTA1 (spectrin alpha, erythrocytic 1)
- TAL1 (TAL bHLH transcription factor 1, erythroid differentiation factor)
- TFRC (transferrin receptor)
- TIMP1 (TIMP metallopeptidase inhibitor 1)
